# ATP metabolic process (GO:0046034)

Organism: Drosophila melanogaster
Source: FlyEnrichr library GO Biological Process 2018
Set type: genes annotated to a Gene Ontology biological process

Genes (13):
ATPsynCF6L, ATPsynD, ATPsynGL, CIA30, CLS, Cyt-c-d, Cyt-c-p, Etf-QO, Etfb, Fign, Parg, Suv3, wal
